# GO0045792 negative regulation of cell size

Organism: Homo sapiens
Source: miEAA, miRWalk GO mature

microRNAs (52):
hsa-miR-100-5p, hsa-miR-103a-3p, hsa-mir-106a, hsa-mir-106b, hsa-miR-106b-5p, hsa-miR-107, hsa-miR-124-3p, hsa-miR-125b-5p, hsa-miR-141-3p, hsa-miR-143-3p, hsa-miR-144-3p, hsa-miR-149-3p, hsa-miR-16-5p, hsa-miR-17-5p, hsa-miR-181b-5p, hsa-miR-185-5p, hsa-miR-18a-5p, hsa-miR-193b-3p, hsa-miR-19a-3p, hsa-miR-19b-3p, hsa-miR-20a-5p, hsa-miR-21-5p, hsa-miR-214-3p, hsa-miR-216a-5p, hsa-miR-217-5p,
hsa-miR-22-3p, hsa-miR-221-3p, hsa-miR-222-3p, hsa-miR-23a-3p, hsa-miR-23b-3p, hsa-miR-26a-5p, hsa-miR-26b-5p, hsa-miR-296-3p, hsa-miR-29a-3p, hsa-miR-29b-3p, hsa-miR-302a-3p, hsa-miR-302b-3p, hsa-miR-302c-3p, hsa-miR-302d-3p, hsa-miR-32-5p, hsa-miR-320a-3p, hsa-miR-335-5p, hsa-miR-451a, hsa-miR-484, hsa-miR-494-3p, hsa-miR-519a-3p, hsa-miR-519c-3p, hsa-miR-519d-3p, hsa-miR-744-5p, hsa-miR-93-5p,
hsa-miR-99a-5p, hsa-miR-99b-5p
